Organism: Rattus norvegicus
Source: Rat Genome Database disease ontology annotations
Evidence codes: ISO sequence orthology

Genes annotated directly (1):
- Wt1 (WT1 transcription factor): ISO from CTD; ISO from OMIM; ISO from ClinVar PMID:10094551

Disease: Meacham Winn Culler Syndrome
Identifier: DOID:9007195
Synonyms: Meacham syndrome
Parent terms: is a 46,XY complete gonadal dysgenesis; is a congenital heart disease; is a syndrome
